# Biliary cirrhosis

Organism: Homo sapiens
Source: DisGeNET, curated associations
Class: Disease or Syndrome

Associated genes (42):
- NOS2 (nitric oxide synthase 2): score 0.51; CTD; 1 papers
- ABCC2 (ATP binding cassette subfamily C member 2): score 0.50; CTD; 1 papers
- IL12A (interleukin 12A): score 0.40; CTD; 1 papers
- SPIB (Spi-B transcription factor): score 0.40; CTD; 1 papers
- STAT4 (signal transducer and activator of transcription 4): score 0.40; CTD; 1 papers
- TGFB1 (transforming growth factor beta 1): score 0.40; CTD; 1 papers
- TNFRSF1A (TNF receptor superfamily member 1A): score 0.40; CTD; 1 papers
- CLEC16A (C-type lectin domain containing 16A): score 0.40; CTD; 1 papers
- MMEL1 (membrane metalloendopeptidase like 1): score 0.40; CTD; 1 papers
- ABCB4 (ATP binding cassette subfamily B member 4): score 0.33; CTD; 2 papers
- ENTPD2 (ectonucleoside triphosphate diphosphohydrolase 2): score 0.31; CTD; 1 papers
- CXCL10 (C-X-C motif chemokine ligand 10): score 0.31; CTD; 1 papers
- CXCL9 (C-X-C motif chemokine ligand 9): score 0.31; CTD; 1 papers
- ALB (albumin): score 0.30; CTD; 1 papers
- CXCR5 (C-X-C motif chemokine receptor 5): score 0.30; CTD; 1 papers
- CD3D (CD3 delta subunit of T-cell receptor complex): score 0.30; CTD; 1 papers
- CD80 (CD80 molecule): score 0.30; CTD; 1 papers
- CDH5 (cadherin 5): score 0.30; CTD; 1 papers
- MAPK14 (mitogen-activated protein kinase 14): score 0.30; CTD; 1 papers
- HIF1A (hypoxia inducible factor 1 subunit alpha): score 0.30; CTD; 1 papers
- ICAM3 (intercellular adhesion molecule 3): score 0.30; CTD; 1 papers
- IGFBP1 (insulin like growth factor binding protein 1): score 0.30; CTD; 1 papers
- IL7R (interleukin 7 receptor): score 0.30; CTD; 1 papers
- IL12B (interleukin 12B): score 0.30; CTD; 1 papers
- KRT7 (keratin 7): score 0.30; CTD; 1 papers
- LOX (lysyl oxidase): score 0.30; CTD; 1 papers
- LOXL2 (lysyl oxidase like 2): score 0.30; CTD; 1 papers
- NFE2L2 (NFE2 like bZIP transcription factor 2): score 0.30; CTD; 1 papers
- NFKB1 (nuclear factor kappa B subunit 1): score 0.30; CTD; 1 papers
- NOS3 (nitric oxide synthase 3): score 0.30; CTD; 1 papers
- RELA (RELA proto-oncogene, NF-kB subunit): score 0.30; CTD; 1 papers
- CCL5 (C-C motif chemokine ligand 5): score 0.30; CTD; 1 papers
- SLC4A2 (solute carrier family 4 member 2): score 0.30; CTD; 1 papers
- TYK2 (tyrosine kinase 2): score 0.30; CTD; 1 papers
- ABCG2 (ATP binding cassette subfamily G member 2 (JR blood group)): score 0.30; CTD; 1 papers
- KEAP1 (kelch like ECH associated protein 1): score 0.30; CTD; 1 papers
- NSA2 (NSA2 ribosome biogenesis factor): score 0.30; CTD; 1 papers
- UBD (ubiquitin like modifier D): score 0.30; CTD; 1 papers
- CYGB (cytoglobin): score 0.30; CTD; 1 papers
- SLC51B (SLC51 subunit beta): score 0.30; CTD; 1 papers
- DENND1B (DENN domain containing 1B): score 0.30; CTD; 1 papers
- SLC51A (solute carrier family 51 member A): score 0.30; CTD; 1 papers

UMLS: C0023892
